phagophore
Mus musculus, Gene Ontology annotations

A disk-like structure that expands, rounds up into a cup-shaped structure, and eventually closes around its cargo (for example cytoplasmic components) to become an autophagosome or Cvt vesicle.

Identifier: GO:0061908
Parent terms: is a cellular anatomical structure; part of cytoplasm
Aspect: cellular component
Evidence codes: IBA biological aspect of ancestor

Genes annotated directly (3):
- Atg2b (autophagy related 2B): is active in, IBA
- Atg2a (autophagy related 2A): is active in, IBA
- Atg5 (autophagy related 5): is active in, IBA
